Organism: Candida albicans SC5314
Source: Gene Ontology annotations
Aspect: cellular component
Evidence codes: IDA direct assay

Genes annotated directly (1):
- MCP1: located in, IDA PMID:33633712

GO term: vacuole-mitochondrion membrane contact site
A zone of apposition between the vacuolar membrane and the mitochondrial outer membrane, important for transfer of lipids between the two organelles.
Identifier: GO:1990816
Synonyms: vacuole and mitochondria patch; vCLAMP
Parent terms: is a organelle membrane contact site
